plus-end-directed microtubule motor activity
Gallus gallus, Gene Ontology annotations

A motor activity that generates movement along a microtubule toward the plus end, driven by ATP hydrolysis.

Identifier: GO:0008574
Synonyms: ATP-dependent microtubule motor activity, plus-end-directed; ATP-dependent plus-end-directed microtubule motor activity; microtubule motor activity, plus-end-directed; plus-end-directed ATP-dependent microtubule motor activity
Parent terms: is a microtubule motor activity
Aspect: molecular function
Evidence codes: IBA biological aspect of ancestor; IEA electronic annotation

Genes annotated directly (7):
- KIF21A (kinesin family member 21A): enables, IEA
- KIF14 (kinesin family member 14): enables, IEA
- KIF1B (kinesin family member 1B): enables, IEA; IBA
- KIF20B (kinesin family member 20B): enables, IBA; IEA
- KIF18A (kinesin family member 18A): enables, IBA; IEA
- KIF19 (kinesin family member 19): enables, IEA
- KIF1A (kinesin family member 1A): enables, IEA; IBA

Genes annotated directly: enables, IBA (4):
- KIF11 (kinesin family member 11)
- KIF16B (kinesin family member 16B)
- KIF18B (kinesin family member 18B)
- KIF5B (kinesin family member 5B)
